# PMC10243915-uxad037 Suppl Supplementary Table s1a.pdf-38-ZNF430 ZNF430

Organism: Homo sapiens
Source: Enrichr library Rummagene transcription factors
Set type: gene sets mined from supplementary tables of open-access papers
Resource: https://rummagene.com/

Genes (28):
ANXA5, TRIM26, TRERF1, COCH, FH, BRAT1, CD34, TMEM171, FBXO9, MTA2, ZFYVE9, TFRC, SUCLA2, COA6, POU1F1, MTSS1, KRIT1, WDR20, WARS1, CHRNA4, ACOX2, LAMTOR1, PHEX, MFGE8, KISS1R,
PIGM, RNF114, AFF1

Study: PMC10243915
